Organism: Rattus norvegicus
Source: Rat Genome Database Pathway Ontology annotations
Evidence codes: IDA direct assay; ISO sequence orthology; TAS traceable author statement

Genes annotated directly (11):
- Oaz3 (ornithine decarboxylase antizyme 3): ISO PMID:21849468
- Odc1 (ornithine decarboxylase 1): IDA PMID:10430362; ISO PMID:13678416
- Smox (spermine oxidase): IDA PMID:15541750; ISO PMID:13678416
- Oaz2 (ornithine decarboxylase antizyme 2): ISO PMID:21849468
- Sat1 (spermidine/spermine N1-acetyl transferase 1): IDA PMID:15541750; TAS PMID:13678416; ISO PMID:13678416
- Amd1 (adenosylmethionine decarboxylase 1): IDA PMID:10430362; ISO PMID:13678416
- Paox (polyamine oxidase): IDA PMID:15541750; ISO PMID:13678416
- Azin1 (antizyme inhibitor 1): ISO PMID:21849468
- Oaz1 (ornithine decarboxylase antizyme 1): ISO PMID:21849468
- Sms (spermine synthase): ISO PMID:13678416
- Srm (spermidine synthase): ISO PMID:13678416

Further genes annotated to more specific terms (2):
Mat2a, Mat2b

Pathway: polyamine metabolic pathway
Polyamines play important roles in cell growth, proliferation and survival. They can be derived from diet as well as via cellular- and intestinal flora-mediated biosynthesis.
Identifier: PW:0000214
Parent terms: is a biogenic amines and polyamines metabolic pathway; part of S-adenosylmethionine homeostasis pathway
Child terms with annotated genes: spermine metabolic pathway (7); putrescine metabolic pathway (2); spermidine metabolic pathway (7)
